# negative regulation of protein autoubiquitination

Organism: Mus musculus
Source: Gene Ontology annotations
Aspect: biological process
Evidence codes: IEA electronic annotation; ISO sequence orthology; ISS sequence or structural similarity

Any process that stops, prevents or reduces the frequency, rate or extent of protein autoubiquitination.

Genes annotated directly (1):
- Marchf7 (membrane associated ring-CH-type finger 7): involved in, ISS; IEA; ISO

Identifier: GO:1905524
Synonyms: down regulation of protein auto-ubiquitination; down regulation of protein auto-ubiquitinylation; down regulation of protein autoubiquitination; down regulation of protein autoubiquitinylation; down regulation of protein self-ubiquitination; down regulation of protein self-ubiquitinylation
Parent terms: is a negative regulation of protein ubiquitination; is a regulation of protein autoubiquitination
Regulates: negatively regulates protein autoubiquitination
